PMC4442140 F3
Homo sapiens, Enrichr library PFOCR Pathways 2023

Study: PMC4442140
Set type: genes read from a pathway figure of a published paper
Resource: https://pfocr.wikipathways.org/

Genes (57):
ABI1, ACTB, ACTR3, ARHGEF9, ARPC2, BACE1, CBL, CDC42, CFL1, CLTA, CLTC, COL13A1, COL18A1, COPB1, COPB2, CTTN, CYFIP1, DAB2, DIAPH2, DNM1, DNM2, FAU, FGD4, FURIN, GAB1,
GRB2, IL10, IQGAP2, IRS2, ITGB1, LIMK1, LIMK2, MET, MTOR, MYC, MYL2, MYO6, NCKAP1, OCRL, PDLIM7, PEA15, PEA15A, PERP, PIK3R1, PSMA3, PSMB6, RAB10, RAB35, RAC1, RACGAP1,
RHOA, RPL35A, RPL8, RSPO4, TLN1, TRAT1, VIP
